Gene list: TG(22:0/20:4(5Z,8Z,11Z,14Z)/18:2(9Z,12Z))
Species: Homo sapiens
Database: Harmonizome dataset HMDB Metabolites of Enzymes
Link: http://www.hmdb.ca/metabolites/HMDB46741
Set type: metabolite
Association: protein-metabolite associations by manual literature curation
Measurement: association by literature curation

Genes (34):
- CEL (carboxyl ester lipase)
- CPT1B (carnitine palmitoyltransferase 1B)
- PNPLA4 (patatin like domain 4, phospholipase and triacylglycerol lipase)
- MOGAT1 (monoacylglycerol O-acyltransferase 1)
- LIPC (lipase C, hepatic type)
- P4HB (prolyl 4-hydroxylase subunit beta)
- MGLL (monoglyceride lipase)
- DGAT1 (diacylglycerol O-acyltransferase 1)
- LIPE (lipase E, hormone sensitive type)
- CPT2 (carnitine palmitoyltransferase 2)
- CES1 (carboxylesterase 1)
- CD36 (CD36 molecule (CD36 blood group))
- SLC27A1 (solute carrier family 27 member 1)
- LPL (lipoprotein lipase)
- APOB (apolipoprotein B)
- APOA5 (apolipoprotein A5)
- DGAT2 (diacylglycerol O-acyltransferase 2)
- CPT1A (carnitine palmitoyltransferase 1A)
- PLB1 (phospholipase B1)
- PNLIP (pancreatic lipase)
- PNPLA3 (patatin like domain 3, 1-acylglycerol-3-phosphate O-acyltransferase)
- CETP (cholesteryl ester transfer protein)
- MOGAT2 (monoacylglycerol O-acyltransferase 2)
- MOGAT3 (monoacylglycerol O-acyltransferase 3)
- APOA4 (apolipoprotein A4)
- PNLIPRP1 (pancreatic lipase related protein 1)
- PNLIPRP2 (pancreatic lipase related protein 2 (gene/pseudogene))
- LIPG (lipase G, endothelial type)
- MTTP (microsomal triglyceride transfer protein)
- LIPA (lipase A, lysosomal acid type)
- APOE (apolipoprotein E)
- LIPF (lipase F, gastric type)
- APOA1 (apolipoprotein A1)
- APOC3 (apolipoprotein C3)
